# c-x-c chemokine receptor activity

Organism: Homo sapiens
Source: Harmonizome dataset GO Molecular Function Annotations 2015
Set type: molecular function

Combining with a C-X-C chemokine and transmitting the signal from one side of the membrane to the other to initiate a change in cell activity. A C-X-C chemokine has a single amino acid between the first two cysteines of the characteristic four cysteine motif. (Gene Ontology, GO_0016494)

Genes (8):
- ACKR2 (atypical chemokine receptor 2)
- ACKR3 (atypical chemokine receptor 3)
- CXCR1 (C-X-C motif chemokine receptor 1)
- CXCR2 (C-X-C motif chemokine receptor 2)
- CXCR3 (C-X-C motif chemokine receptor 3)
- CXCR4 (C-X-C motif chemokine receptor 4)
- CXCR5 (C-X-C motif chemokine receptor 5)
- CXCR6 (C-X-C motif chemokine receptor 6)

Link: http://amigo.geneontology.org/amigo/term/GO:0016494
